Organism: Caenorhabditis elegans
Source: WormBase phenotype annotations

Genes whose perturbation gives this phenotype (12):
- smn-1 (Tudor domain-containing protein): (RNAi) WBPaper00046110
- unc-93 (Putative potassium channel regulatory protein unc-93): (allele) WBPaper00035439
- uaf-1 (Splicing factor U2AF 65 kDa subunit): (RNAi) WBPaper00041328; (RNAi) WBPaper00040388
- asd-2 (K Homology domain-containing protein;RNA-binding protein asd-2): (RNAi) WBPaper00041641; (RNAi) WBPaper00031471
- mfap-1 (Microfibrillar-associated protein 1): (RNAi) WBPaper00041328
- uaf-2 (RNA-binding protein;Splicing factor U2AF 35 kDa subunit): (RNAi) WBPaper00040388
- daf-12 (Nuclear hormone receptor HR3;Nuclear hormone receptor family member daf-12): (allele) WBPaper00049407
- Y116A8C.50 (ncRNA): (RNAi) WBPaper00040388
- prp-38 (Pre-mRNA-splicing factor 38): (RNAi) WBPaper00041328
- hrpf-1 (RRM domain-containing protein): (RNAi) WBPaper00031852
- sfa-1 (Branchpoint-bridging protein): (RNAi) WBPaper00041328; (RNAi) WBPaper00040388
- ced-9 (Apoptosis regulator ced-9): (allele) WBPaper00049178

Further genes annotated to more specific terms (8):
mec-8, sftb-1, mbl-1, C17D12.20, sup-12, tos-1, mett-10, unc-75

Phenotype: alternative splicing variant
Any variation in the process of generating multiple mRNA molecules from a given set of exons by differential use of exons from the primary transcript(s) to form multiple mature mRNAs that vary in their exon composition compared to control.
Identifier: WBPhenotype:0001807
Parent terms: is a RNA processing variant
Child terms with annotated genes: alternative splicing defective (10)
